Curated Gene Ontology annotations of one organism
Evidence codes: EXP inferred from experiment

extracellular region (cellular component, GO:0005576)
- P60271 (Toxin PBITx1): located in, EXP PMID:9891977

Organism: Parabuthus schlechteri
